Gene set: PMC1866394-1471-2105-6-S4-S14-S1.xls-EWS-FLI Down pRB Up Start clus-Unnamed 1
Species: Homo sapiens
Database: Enrichr library Rummagene signatures
Study: PMC1866394
Set type: gene sets mined from supplementary tables of open-access papers
Resource: https://rummagene.com/

Labelled up (21):
- TM4SF1 (transmembrane 4 L six family member 1)
- CCNF (cyclin F)
- ARHGAP11A (Rho GTPase activating protein 11A)
- GTSE1 (G2 and S-phase expressed 1)
- PLAT (plasminogen activator, tissue type)
- CCNB1 (cyclin B1)
- KIF14 (kinesin family member 14)
- APOBEC3G (apolipoprotein B mRNA editing enzyme catalytic subunit 3G)
- SPAG5 (sperm associated antigen 5)
- IL7R (interleukin 7 receptor)
- CDKN3 (cyclin dependent kinase inhibitor 3)
- APOBEC3B (apolipoprotein B mRNA editing enzyme catalytic subunit 3B)
- IL11 (interleukin 11)
- APOBEC3H (apolipoprotein B mRNA editing enzyme catalytic subunit 3H)
- KIF20B (kinesin family member 20B)
- APOBEC3F (apolipoprotein B mRNA editing enzyme catalytic subunit 3F)
- BUB1 (BUB1 mitotic checkpoint serine/threonine kinase)
- CENPA (centromere protein A)
- SMTN (smoothelin)
- APOBEC3D (apolipoprotein B mRNA editing enzyme catalytic subunit 3D)
- AURKA (aurora kinase A)
